actin crosslink formation
Candida dubliniensis CD36, Gene Ontology annotations

The process in which two or more actin filaments are connected together by proteins that act as crosslinks between the filaments. The crosslinked filaments may be on the same or differing axes.

Identifier: GO:0051764
Synonyms: actin crosslinking; formation of actin crosslink
Parent terms: is a actin filament organization
Aspect: biological process
Evidence codes: IEA electronic annotation

Genes annotated directly (1):
- SCP1 (Scp1p): acts upstream of or within, IEA
